Organism: Homo sapiens
Source: Enrichr library Rummagene signatures
Set type: gene sets mined from supplementary tables of open-access papers
Resource: https://rummagene.com/

Labelled down (11):
COX10, COX15, COX6A1, COX7B, COX7C, COX8A, NDUFA1, NDUFB8, NDUFS5, NDUFS8, NDUFV2

Gene set: PMC7471622-mmc5.xlsx-down With Age Toddler adult-Unnamed 5
Study: PMC7471622
